Organism: Mus musculus
Source: miEAA, NPInter precursor

microRNAs (3):
- mmu-mir-23a
- mmu-mir-23b
- mmu-mir-224

microRNA set: NONMMUG013487
